# Adrenal cancer

Organism: Homo sapiens
Source: Enrichr library Rare Diseases GeneRIF Gene Lists
Set type: genes associated with a disease
Resource: https://www.ncbi.nlm.nih.gov/gene/about-generif

Genes (134):
NR4A1, NR0B1, MAX, RWDD3, HRAS, KCNK5, STK11, VHL, SLC2A1, CDKN2A, DRD2, PDE8B, LHCGR, PHOX2B, PDE11A, POMC, AKR1C3, CYP21A2, BRCA2, TOP2A, MDM2, ATP2B3, MC2R, CDH2, CCND1,
MEN1, AGTR1, AR, IGF1R, CDKN1B, AKT1, PIK3CA, KCNJ5, PGR, SRD5A1, ESR1, PTTG1, TCF21, ATP1A1, NR5A1, MIR195, ARMC5, CYP2W1, ERCC1, MIR483, CALB2, SDHD, NR5A2, FH, UTS2R,
HK2, MUTYH, SDHB, BRAF, TGFB1, CDC42, IGF2, NQO1, CYP11A1, SDHA, POR, AXIN2, SDHC, TP53, PINK1, ABCG2, ANGPT2, MLANA, CYP11B1, EDN1, TERT, PCP4, BCL2, CTNNB1, ALK,
HSD3B2, CACNA1D, STAR, GNRHR, STMN1, CYP19A1, AGTR2, PTPRD, VEGFA, VCAM1, MTOR, BRK1, BUB1B, GNAS, CDKN1A, CHGA, MKI67, POU5F1, EGFR, ACE, EDNRB, BARD1, PHB1, MET, VPREB3,
ERBB2, SSTR2, ESRRA, TNF, EPAS1, SNAI1, INHA, RARRES2, PRKAR2B, PRKAR1A, CYP17A1, CYP11B2, HSD3B1, INS, ADIPOQ, RAC1, RET, PAX8, NF1, MIR34A, MYC, TMEM127, DLGAP5, STAT3, HTR2C,
FOXO1, MYCN, NR3C1, SDHAF2, IGF1, SNCA, KRAS, PRKACA, ESR2
